# abducens nerve formation

Organism: Homo sapiens
Source: Gene Ontology annotations
Aspect: biological process
Evidence codes: IEA electronic annotation; IMP mutant phenotype; ISS sequence or structural similarity

The process that gives rise to the abducens nerve. This process pertains to the initial formation of a structure from unspecified parts. The motor function of the abducens nerve is to contract the lateral rectus which results in abduction of the eye.

Genes annotated directly (2):
- HOXA1 (homeobox A1): involved in, IMP PMID:16155570
- MAFB (MAF bZIP transcription factor B): involved in, ISS; IEA

Identifier: GO:0021599
Parent terms: is a cranial nerve formation; part of abducens nerve morphogenesis
